delayed eruption of teeth
Homo sapiens, Harmonizome dataset GWASdb SNP-Phenotype Associations

Delayed tooth eruption, which can be defined as tooth eruption more than 2 SD beyond the mean eruption age. (Human Phenotype Ontology, HP_0000684)

Link: http://jjwanglab.org/gwasdb/gwasdb2/gwasdb2/go_trait/HP:0000684
Set type: phenotype
Association: gene-phenotype associations by manual GWAS curation
Measurement: genetic association by data aggregation from genome-wide association and other genetic association studies

Genes (17):
ADK, CACNA1S, BMP4, HMGA2, MSRB3, EDA, RAD51B, TEX14, LOC338667, SKA2, HSF5, CACNB2, OPN1SW, IGF2BP1, CES4A, C14orf93, DLEU7
